# zona pellucida receptor complex

Organism: Canis lupus familiaris
Source: Gene Ontology annotations
Aspect: cellular component
Evidence codes: IBA biological aspect of ancestor; IEA electronic annotation

A multisubunit complex comprising the chaperonin-containing T-complex and several other components involved in mediating sperm-oocyte Interaction.

Genes annotated directly (5):
- CCT3 (chaperonin containing TCP1 subunit 3): part of, IEA
- CCT4 (chaperonin containing TCP1 subunit 4): part of, IEA
- TCP1 (t-complex 1): part of, IEA
- ZPBP2 (zona pellucida binding protein 2): part of, IBA; IEA
- ZPBP (zona pellucida binding protein): part of, IBA; IEA

Identifier: GO:0002199
Parent terms: is a protein-containing complex
